Chagas disease pathway
Rattus norvegicus, Rat Genome Database Pathway Ontology annotations

Trypanosoma cruzi is the causative agent of the Chagas disease, also known as the American trypanosomiasis, as it occurs primarily in poor areas of the Americas, mostly Central and South America. Infection interferes with a number of intracellular pathways and it appears to activate calcium signaling.

Identifier: PW:0001050
Synonyms: American trypanosomiasis pathway; Chagas' disease pathway; Chagas-Mazza disease pathway; South American trypanosomiasis pathway; Trypanosoma cruzi infection pathway
Parent terms: is a trypanosomiasis pathway
Evidence codes: IEA electronic annotation

Genes annotated directly: IEA from KEGG (99):
- Gnai2 (G protein subunit alpha i2)
- Pik3r3 (phosphoinositide-3-kinase regulatory subunit 3)
- Mapk10 (mitogen activated protein kinase 10)
- C1qa (complement C1q A chain)
- Plcb4 (phospholipase C, beta 4)
- Il10 (interleukin 10)
- Irak1 (interleukin-1 receptor-associated kinase 1)
- Ppp2r2b (protein phosphatase 2, regulatory subunit B, beta)
- Pik3cd (phosphatidylinositol-4,5-bisphosphate 3-kinase, catalytic subunit delta)
- Map2k4 (mitogen activated protein kinase kinase 4)
- Mapk8 (mitogen-activated protein kinase 8)
- Mapk3 (mitogen activated protein kinase 3)
- Tgfbr1 (transforming growth factor, beta receptor 1)
- Casp8 (caspase 8)
- Ifngr2 (interferon gamma receptor 2)
- Tgfb3 (transforming growth factor, beta 3)
- Tlr6 (toll-like receptor 6)
- Tgfbr2 (transforming growth factor, beta receptor 2)
- Pik3cb (phosphatidylinositol-4,5-bisphosphate 3-kinase, catalytic subunit beta)
- Tgfb1 (transforming growth factor, beta 1)
- C1qc (complement C1q C chain)
- Adcy1 (adenylate cyclase 1)
- Mapk13 (mitogen activated protein kinase 13)
- Akt2 (AKT serine/threonine kinase 2)
- Tlr9 (toll-like receptor 9)
- Gnai3 (G protein subunit alpha i3)
- Fos (Fos proto-oncogene, AP-1 transcription factor subunit)
- Rela (RELA proto-oncogene, NF-kB subunit)
- Pik3r1 (phosphoinositide-3-kinase regulatory subunit 1)
- Gnaq (G protein subunit alpha q)
- Jun (Jun proto-oncogene, AP-1 transcription factor subunit)
- Cd247 (Cd247 molecule)
- Smad2 (SMAD family member 2)
- Il1b (interleukin 1 beta)
- Traf6 (TNF receptor associated factor 6)
- Mapk14 (mitogen activated protein kinase 14)
- Nos2 (nitric oxide synthase 2)
- Tnfrsf1a (TNF receptor superfamily member 1A)
- Chuk (component of inhibitor of nuclear factor kappa B kinase complex)
- Ifngr1 (interferon gamma receptor 1)
- Mapk12 (mitogen-activated protein kinase 12)
- Ikbkg (inhibitor of nuclear factor kappa B kinase regulatory subunit gamma)
- Plcb2 (phospholipase C, beta 2)
- Tgfb2 (transforming growth factor, beta 2)
- Pik3r2 (phosphoinositide-3-kinase regulatory subunit 2)
- Mapk9 (mitogen-activated protein kinase 9)
- Ccl5 (C-C motif chemokine ligand 5)
- Ifnb1 (interferon beta 1)
- Ppp2r1b (protein phosphatase 2 scaffold subunit A beta)
- Il2 (interleukin 2)
- Cflar (CASP8 and FADD-like apoptosis regulator)
- Plcb3 (phospholipase C beta 3)
- Irak4 (interleukin-1 receptor-associated kinase 4)
- Cd3g (CD3 gamma subunit of T-cell receptor complex)
- Mapk11 (mitogen-activated protein kinase 11)
- Tlr4 (toll-like receptor 4)
- Gna14 (G protein subunit alpha 14)
- Pik3r5 (phosphoinositide-3-kinase, regulatory subunit 5)
- Ppp2r1a (protein phosphatase 2 scaffold subunit A alpha)
- Bdkrb2 (bradykinin receptor B2)
- Mapk1 (mitogen activated protein kinase 1)
- Plcb1 (phospholipase C beta 1)
- Akt3 (AKT serine/threonine kinase 3)
- Nfkb1 (nuclear factor kappa B subunit 1)
- Il12a (interleukin 12A)
- Smad3 (SMAD family member 3)
- Il12b (interleukin 12B)
- Ppp2r2c (protein phosphatase 2, regulatory subunit B, gamma)
- Ppp2r2d (protein phosphatase 2, regulatory subunit B, delta)
- Cd3d (CD3 delta subunit of T-cell receptor complex)
- Cd3e (CD3 epsilon subunit of T-cell receptor complex)
- Il6 (interleukin 6)
- Gnal (G protein subunit alpha L)
- C1qb (complement C1q B chain)
- Faslg (Fas ligand)
- Tlr2 (toll-like receptor 2)
- Nfkbia (NFKB inhibitor alpha)
- Ccl12 (C-C motif chemokine ligand 12)
- Gnao1 (G protein subunit alpha o1)
- Tnf (tumor necrosis factor)
- Akt1 (AKT serine/threonine kinase 1)
- Fadd (Fas associated via death domain)
- Serpine1 (serpin family E member 1)
- Gna11 (G protein subunit alpha 11)
- Fas (Fas cell surface death receptor)
- Calr (calreticulin)
- Ikbkb (inhibitor of nuclear factor kappa B kinase subunit beta)
- Ppp2cb (protein phosphatase 2 catalytic subunit beta)
- Gnai1 (G protein subunit alpha i1)
- Myd88 (MYD88, innate immune signal transduction adaptor)
- Gna15 (G protein subunit alpha 15)
- Pik3ca (phosphatidylinositol-4,5-bisphosphate 3-kinase, catalytic subunit alpha)
- Ccl3 (C-C motif chemokine ligand 3)
- C3 (complement C3)
- Gnas (GNAS complex locus)
- Ace (angiotensin I converting enzyme)
- Ifng (interferon gamma)
- Ppp2r2a (protein phosphatase 2, regulatory subunit B, alpha)
- Ppp2ca (protein phosphatase 2 catalytic subunit alpha)
